Succinyl-CoA:3-oxoacid CoA transferase deficiency
Rattus norvegicus, Rat Genome Database disease ontology annotations

Identifier: DOID:9001530
Synonyms: 3-oxoacid CoA transferase deficiency; Ketoacidosis due to SCOT deficiency; OXCT1-RELATED CONDITION; SCOTD; SCOT deficiency; Succinyl-Coa 3-Oxoacid Transferase Deficiency
Parent terms: is a Acidoses
Evidence codes: ISO sequence orthology

Genes annotated directly (1):
- Oxct1 (3-oxoacid CoA transferase 1): ISO from CTD; ISO from OMIM; ISO from ClinVar PMID:10964512
